microRNA set: ING3
Species: Homo sapiens
Database: miEAA, NPInter mature

microRNAs (15):
hsa-miR-373-3p, hsa-miR-378a-5p, hsa-miR-520e-3p, hsa-miR-372-3p, hsa-miR-302d-3p, hsa-miR-520d-5p, hsa-miR-520c-3p, hsa-miR-520b-3p, hsa-miR-520a-5p, hsa-miR-21-3p, hsa-miR-7-2-3p, hsa-miR-302a-3p, hsa-miR-409-5p, hsa-miR-302b-3p, hsa-miR-302e
